autoimmune lymphoproliferative syndrome due to CTLA4 haploinsufficiency
Homo sapiens, GenCC gene-disease validity submissions

Identifier: MONDO:0014493

Genes (1):
- CTLA4 (cytotoxic T-lymphocyte associated protein 4): strong (autosomal dominant, Ambry Genetics); definitive (autosomal dominant, ClinGen) PMID:7481803 PMID:7543139; strong (autosomal dominant, Labcorp Genetics (formerly Invitae)) PMID:7481803 PMID:7584144; supportive (autosomal dominant, Orphanet) PMID:25213377
